# 12782081-Table1

Organism: Homo sapiens
Source: Harmonizome dataset GeneSigDB Published Gene Signatures
Set type: PubMedID
Association: gene-PubMedID associations by PubMedID of publication reporting gene signature
Measurement: association by data aggregation

Genes (10):
- ATF3 (activating transcription factor 3)
- BTG2 (BTG anti-proliferation factor 2)
- EGR1 (early growth response 1)
- EGR2 (early growth response 2)
- EPHA2 (EPH receptor A2)
- FN1 (fibronectin 1)
- ICAM1 (intercellular adhesion molecule 1)
- IRF1 (interferon regulatory factor 1)
- THBS1 (thrombospondin 1)
- TNFAIP3 (TNF alpha induced protein 3)

Study: PMID:12782081
Link: http://genesigdb.org/genesigdb/signaturedetail.jsp?signatureId=12782081-Table1
